microRNA set: release of cytochrome c from mitochondria (GO:0001836)
Species: Mus musculus
Database: miEAA, GO Annotations indirect mature

microRNAs (84):
mmu-miR-1187, mmu-miR-1192, mmu-miR-1195, mmu-miR-122-5p, mmu-miR-124-3p, mmu-miR-1251-5p, mmu-miR-125b-5p, mmu-miR-129-1-3p, mmu-miR-129-2-3p, mmu-miR-136-5p, mmu-miR-138-5p, mmu-miR-139-5p, mmu-miR-149-5p, mmu-miR-155-5p, mmu-miR-15a-5p, mmu-miR-16-5p, mmu-miR-17-5p, mmu-miR-181a-5p, mmu-miR-1904, mmu-miR-195a-5p, mmu-miR-1b-5p, mmu-miR-200b-3p, mmu-miR-200c-3p, mmu-miR-204-5p, mmu-miR-208a-3p,
mmu-miR-208b-3p, mmu-miR-210-3p, mmu-miR-21a-5p, mmu-miR-23a-3p, mmu-miR-24-3p, mmu-miR-26a-5p, mmu-miR-27a-3p, mmu-miR-29a-3p, mmu-miR-29a-5p, mmu-miR-29b-3p, mmu-miR-29c-3p, mmu-miR-3064-3p, mmu-miR-3065-5p, mmu-miR-3071-5p, mmu-miR-3082-5p, mmu-miR-3089-5p, mmu-miR-3098-3p, mmu-miR-30e-5p, mmu-miR-3102-3p, mmu-miR-3105-3p, mmu-miR-329-3p, mmu-miR-340-5p, mmu-miR-342-3p, mmu-miR-344f-3p, mmu-miR-3470b,
mmu-miR-34a-5p, mmu-miR-362-3p, mmu-miR-362-5p, mmu-miR-377-3p, mmu-miR-425-5p, mmu-miR-429-3p, mmu-miR-449a-5p, mmu-miR-466a-5p, mmu-miR-466b-3p, mmu-miR-466c-3p, mmu-miR-466d-5p, mmu-miR-466e-5p, mmu-miR-466f-3p, mmu-miR-466i-3p, mmu-miR-466i-5p, mmu-miR-466k, mmu-miR-466l-5p, mmu-miR-466m-3p, mmu-miR-466o-3p, mmu-miR-466p-3p, mmu-miR-466p-5p, mmu-miR-467a-5p, mmu-miR-495-3p, mmu-miR-497a-5p, mmu-miR-499-5p,
mmu-miR-503-5p, mmu-miR-5135, mmu-miR-665-3p, mmu-miR-668-3p, mmu-miR-669d-5p, mmu-miR-709, mmu-miR-713, mmu-miR-759, mmu-miR-767
